microRNA set: beta-catenin-TCF complex (GO:1990907)
Species: Rattus norvegicus
Database: miEAA, GO Annotations indirect mature

microRNAs (1):
- rno-miR-200a-3p
